Organism: Bos taurus
Source: Gene Ontology annotations
Aspect: biological process
Evidence codes: IEA electronic annotation

Genes annotated directly (2):
- DKK1 (dickkopf WNT signaling pathway inhibitor 1): involved in, IEA
- MESP1 (mesoderm posterior bHLH transcription factor 1): involved in, IEA

GO term: negative regulation of mesodermal cell fate specification
Any process that stops, prevents, or reduces the frequency, rate or extent of mesoderm cell fate specification.
Identifier: GO:0042662
Synonyms: down regulation of mesodermal cell fate specification; down-regulation of mesodermal cell fate specification; downregulation of mesodermal cell fate specification; suppression of mesodermal cell fate
Parent terms: is a negative regulation of cell fate specification; is a regulation of mesodermal cell fate specification; is a negative regulation of mesodermal cell differentiation
Regulates: negatively regulates mesodermal cell fate specification
